GO term: MHC class I receptor activity
Species: Mus musculus
Database: Gene Ontology annotations
Description: Combining with an MHC class I protein complex to initiate a change in cellular activity. Class I here refers to classical class I molecules.
Identifier: GO:0032393
Parent terms: is a transmembrane signaling receptor activity; is a immune receptor activity
Child terms with annotated genes: inhibitory MHC class I receptor activity (6); activating MHC class I receptor activity (3)
Aspect: molecular function
Evidence codes: IEA electronic annotation; IPI physical interaction; ISO sequence orthology

Genes annotated directly (3):
- Cd160 (CD160 antigen): enables, IEA; ISO
- Mfsd6 (major facilitator superfamily domain containing 6): enables, IPI with PR:P01902 (has input PR:P01902) PMID:17010536
- Pirb (paired Ig-like receptor B): enables, ISO

Further genes annotated to more specific terms (7):
- Ctsh (cathepsin H)
- Klrd1 (killer cell lectin-like receptor, subfamily D, member 1)
- Lilra5 (leukocyte immunoglobulin-like receptor, subfamily A (with TM domain), member 5)
- Lilra6 (leukocyte immunoglobulin-like receptor, subfamily A (with TM domain), member 6)
- Pira12 (paired-Ig-like receptor A12)
- Pira13 (paired-Ig-like receptor A13)
- Pira2 (paired-Ig-like receptor A2)
